negative regulation of stem cell differentiation
Canis lupus familiaris, Gene Ontology annotations

Any process that stops, prevents or reduces the frequency, rate or extent of stem cell differentiation.

Identifier: GO:2000737
Parent terms: is a negative regulation of cell differentiation; is a regulation of stem cell differentiation
Regulates: negatively regulates stem cell differentiation
Child terms with annotated genes: negative regulation of cardioblast differentiation (1); negative regulation of hematopoietic stem cell differentiation (3); negative regulation of mesenchymal stem cell differentiation (1)
Aspect: biological process
Evidence codes: IEA electronic annotation

Genes annotated directly: involved in, IEA (6):
NOTCH1, TRIM6, NELFB, JAG1, LBH, HES5

Further genes annotated to more specific terms (5):
- GSK3B (glycogen synthase kinase 3 beta)
- HSPA9 (heat shock protein family A (Hsp70) member 9)
- PRICKLE1 (prickle planar cell polarity protein 1)
- TCF15 (transcription factor 15)
- NFE2L2 (NFE2 like bZIP transcription factor 2)
